Gene set: ind
Species: Homo sapiens
Database: Harmonizome dataset GeneRIF Biological Term Annotations
Set type: biological term
Association: gene-biological term associations from literature-supported statements describing functions of genes
Measurement: association by literature curation

Genes (7):
CD4, FOXP3, IFNG, IL10, TERT, IL2RA, CDKN2A
